Organism: Homo sapiens
Source: TransmiR v3, ChIP-seq

Level 1: binding at a predicted promoter (1):
- hsa-mir-12136

Transcription factor: NKX2-3 (NK2 homeobox 3)
